regulation of chromosome separation
Homo sapiens, Gene Ontology annotations

Any process that modulates the frequency, rate or extent of chromosome separation.

Identifier: GO:1905818
Parent terms: is a regulation of chromosome segregation
Regulates: regulates chromosome separation
Child terms with annotated genes: regulation of mitotic sister chromatid separation (70); regulation of meiotic chromosome separation (5); negative regulation of chromosome separation (34); positive regulation of chromosome separation (30)
Aspect: biological process
Evidence codes: IBA biological aspect of ancestor; IMP mutant phenotype

Genes annotated directly (2):
- CSNK2A1 (casein kinase 2 alpha 1): involved in, IMP PMID:11704824
- CSNK2A2 (casein kinase 2 alpha 2): involved in, IMP PMID:11704824; IBA

Further genes annotated to more specific terms (80):
- ANAPC11 (anaphase promoting complex subunit 11)
- ANAPC15 (anaphase promoting complex subunit 15)
- ANAPC5 (anaphase promoting complex subunit 5)
- ANAPC7 (anaphase promoting complex subunit 7)
- APC (APC regulator of Wnt signaling pathway)
- ATM (ATM serine/threonine kinase)
- AURKB (aurora kinase B)
- AURKC (aurora kinase C)
- BIRC5 (baculoviral IAP repeat containing 5)
- BUB1 (BUB1 mitotic checkpoint serine/threonine kinase)
- BUB1B (BUB1 mitotic checkpoint serine/threonine kinase B)
- BUB3 (BUB3 mitotic checkpoint protein)
- CCNB1 (cyclin B1)
- CDC16 (cell division cycle 16)
- CDC20 (cell division cycle 20)
- CDC23 (cell division cycle 23)
- CDCA8 (cell division cycle associated 8)
- CDK5RAP2 (CDK5 regulatory subunit associated protein 2)
- CENPF (centromere protein F)
- CHFR (checkpoint with forkhead and ring finger domains)
- CUL3 (cullin 3)
- DLGAP5 (DLG associated protein 5)
- DUSP1 (dual specificity phosphatase 1)
- DYNC1H1 (dynein cytoplasmic 1 heavy chain 1)
- DYNC1I1 (dynein cytoplasmic 1 intermediate chain 1)
- DYNC1I2 (dynein cytoplasmic 1 intermediate chain 2)
- DYNC1LI1 (dynein cytoplasmic 1 light intermediate chain 1)
- DYNLL1 (dynein light chain LC8-type 1)
- DYNLL2 (dynein light chain LC8-type 2)
- DYNLRB1 (dynein light chain roadblock-type 1)
- DYNLRB2 (dynein light chain roadblock-type 2)
- DYNLT1 (dynein light chain Tctex-type 1)
- DYNLT3 (dynein light chain Tctex-type 3)
- ESPL1 (extra spindle pole bodies like 1, separase)
- FBXO5 (F-box protein 5)
- GEN1 (GEN1 structure-specific endonuclease)
- HASPIN (histone H3 associated protein kinase)
- IK (IK cytokine)
- INCENP (inner centromere protein)
- KLHL22 (kelch like family member 22)
- KNL1 (kinetochore scaffold 1)
- KNTC1 (kinetochore associated 1)
- LCMT1 (leucine carboxyl methyltransferase 1)
- MAD1L1 (mitotic arrest deficient 1 like 1)
- MAD2L1 (mitotic arrest deficient 2 like 1)
- MAD2L1BP (MAD2L1 binding protein)
- MAD2L2 (mitotic arrest deficient 2 like 2)
- MAPK15 (mitogen-activated protein kinase 15)
- MOS (MOS proto-oncogene, serine/threonine kinase)
- NCAPG (non-SMC condensin I complex subunit G)
- NCAPG2 (non-SMC condensin II complex subunit G2)
- NCAPH (non-SMC condensin I complex subunit H)
- NDC80 (NDC80 kinetochore complex component)
- NSMCE2 (NSE2 SUMO ligase component of SMC5/6 complex)
- NUF2 (NUF2 component of NDC80 kinetochore complex)
- NUMA1 (nuclear mitotic apparatus protein 1)
- PLK1 (polo like kinase 1)
- PLSCR1 (phospholipid scramblase 1)
- PRAP1 (proline rich acidic protein 1)
- PRP4K (pre-mRNA processing factor kinase PRP4K)
- RAD21 (RAD21 cohesin complex component)
- RB1 (RB transcriptional corepressor 1)
- SKA1 (spindle and kinetochore associated complex subunit 1)
- SKA3 (spindle and kinetochore associated complex subunit 3)
- SMC2 (structural maintenance of chromosomes 2)
- SMC4 (structural maintenance of chromosomes 4)
- SPC24 (SPC24 component of NDC80 kinetochore complex)
- SPC25 (SPC25 component of NDC80 kinetochore complex)
- SPDL1 (spindle apparatus coiled-coil protein 1)
- TEX14 (testis expressed 14, intercellular bridge forming factor)
- TPR (translocated promoter region, nuclear basket protein)
- TRIP13 (thyroid hormone receptor interactor 13)
- TTK (TTK protein kinase)
- UBE2C (ubiquitin conjugating enzyme E2 C)
- USP44 (ubiquitin specific peptidase 44)
- XRCC3 (X-ray repair cross complementing 3)
- ZNF207 (zinc finger protein 207)
- ZW10 (zw10 kinetochore protein)
- ZWILCH (zwilch kinetochore protein)
- ZWINT (ZW10 interacting kinetochore protein)
